MYB56 binding targets
Arabidopsis thaliana, Plant Cistrome DAP-seq (O'Malley et al. 2016)

Family: MYB
Product: myb domain protein 56
GEO sample: GSM1925455
Assay: DAP-seq on PCR-amplified, unmethylated leaf genomic DNA
Peaks: 4765
Target rule: peak summit from 1,000 bp upstream to 200 bp downstream of the gene start

Genes with a peak near their start (1602):
RPF1, AT4G14815, CYCD1;1, AT5G53740, MSP2, AT1G20816, ARABIDILLO-2, INT4, AT5G52550, AT5G59460, AT1G53633, AT3G12510, AT4G38930, AT3G57720, AT2G44930, PHT1;8, AT2G43110, LNO1, AT5G13500, PKS4, AT2G17140, AT3G07150, AT3G15830, AT1G10110, AT5G57535,
CPSF30, FUT6, NRPB9A, MEE18, AT5G47710, AT2G30150, MIND, AT2G16860, FKBP53, AT1G78930, AT3G56510, EDS5, D-CDES, FACE2, PLC5, INT3, RPA, HSP23.6-MITO, AT3G27400, RA-5, AT4G18440, RPS28, AT5G60760, AT2G10970, AT2G41780,
AT4G19250, AT2G39865, AT1G27550, RTFL8, UMAMIT29, AT5G08300, AT3G45220, AT1G71000, AT1G54640, MYB49, AT3G10430, AT3G51370, ICK1, EXO70A3, RALFL4, EIF3G2, PPD6, AT1G22651, AT3G51230, AT3G12775, AT4G21660, AT5G23535, LBD23, SCL30, CER3,
AT2G28870, AT5G18150, AT5G05598, TOPP2, AT1G09510, AT5G10660, AT1G73090, AT5G40190, PAP2, AT1G16020, TGA6, ZPR1, AT1G52390, PERK4, AT5G05800, AT5G52660, AT2G40650, MYB85, ATPC2, AT1G54410, CHLI2, ZIP2, AT2G04020, SFP1, CRK24,
ATK2, AT2G28220, AT5G59760, AT5G39200, XRN4, AT4G26375, PMM, MBD02, PROPEP6, AT5G44574, TWD1, AT5G11000, AT4G10507, HAG2, AT4G13710, AT1G67470, AT2G17030, bZIP44, AT1G67635, MYB3, AT5G46200, AT3G45310, YY1, CYCA1;2, CAM2,
AT2G40630, KEA3, AT2G16190, AT4G31250, AKR4C8, AT2G43310, AT1G44160, AT4G10600, AT1G11880, AT3G13410, AT5G49320, AT2G24340, AT1G59535, AT3G11460, CID3, AT4G14810, AT4G22940, STN7, AT3G11310, AT2G38365, AT3G13677, GAS41, AT2G01300, FAP2, AT1G79010,
PLP4, KAPP, AT4G26680, AT3G60800, AT3G24840, AT4G23120, SEN1, AT2G17695, AT2G21430, LigB, CAND1, AT3G45800, CRN, AT3G48420, AT4G39170, AT5G37460, AT5G03500, EMB2773, AT3G13880, AT1G09280, GATA16, ACX3, AT2G18320, AT4G12980, AT5G18970,
AT1G21510, AT4G27050, AT1G21670, AT4G11940, AT5G05990, SDG2, QWRF7, AT3G07760, AT4G22520, AT3G60490, AT5G39850, AT4G08510, AT3G59740, AT5G46640, AT1G67238, AT1G80870, AT1G54420, AT2G16535, TET9, AT1G17780, AT1G45234, CAM4, AT4G29260, AT2G01250, TDP1,
AT1G57613, AT1G07190, AT5G49210, AT1G22700, AT2G28625, AT4G09110, AT2G17787, AT5G05965, AT4G23730, NFU4, AT1G61900, AT2G35345, AT1G04880, MEE51, AT1G36990, CCT2, AAC1, AT5G25230, NEK2, DEG10, AT2G19220, AT4G24974, CCB3, MYB39, AT1G12244,
TET12, CLE17, MYB12, FLS5, AT5G04840, AT1G73660, AT5G39090, AT2G03560, TBL7, CYP97B3, PUM14, PFD6, AT5G40490, AT2G07687, AT2G05755, AT1G12960, AT5G50090, UBQ10, AT1G53801, AT1G64610, AT4G39795, GH9B14, AT2G47790, AAP7, AT5G27920,
AT1G69485, AT1G77655, AT3G26550, AT5G35430, AT5G18940, CBP60G, LARP1b, AT1G22550, EMB975, HD2C, AT5G59305, AT3G61829, AT5G27330, BR6OX2, AT1G12320, AT4G13220, ATCHX7, AT5G19120, UMAMIT28, NUC-L1, CRK32, AT2G33890, PERK12, AT4G26370, tny,
AT5G59395, AT5G05985, AT2G43440, MYB13, BGLU45, AT3G04300, AT3G10790, SUB1, AT4G30230, AT1G11380, AT4G02800, AT4G36515, SYP131, AT4G02310, AT5G66550, CYP72A8, AT1G58280, AT5G51580, AT4G23840, AT1G33670, AT3G24230, AT5G52670, AT4G11910, MAG2, AT1G60070,
AT5G37351, AT2G26790, AT5G47160, RTFL15, RLM1, AT5G15070, ATOBGM, EDL2, AT5G63170, CBL, AT3G01960, AT1G45231, ACLA-2, AT1G19660, AT1G29210, SETH3, AT1G76910, AT1G69818, AT3G59470, AHG11, AT5G24316, AT2G15695, AT5G26600, AT3G07340, PREP2,
OFP11, AT3G03272, AT4G19670, ABCG8, PRA1.A1, AT5G37760, AT5G55565, AT1G74770, AT4G22440, WRKY61, ABCB25, AT5G47090, PAA2, DCI1, PTAC14, AT5G66985, EMB2766, AT4G29035, AT5G08720, ROPGEF13, AT4G25940, AT5G28660, PPK1, GH9C3, AT2G05752,
AT1G18170, FTSZ1-1, MIR853, AT3G57700, AT3G24490, AT4G39810, AT5G63410, AT3G61390, AT1G03935, AT4G39470, AT3G16750, AT5G42655, AT5G02021, AT2G02410, CRF2, PEPR1, AT5G07020, AT3G23530, ERL1, AT5G24180, AT5G64670, AT1G23340, GUS3, RALFL18, POP2,
LPA3, HTA12, PHT4;1, AT1G66420, AT2G01310, AT3G11950, AT3G45680, AT2G30505, AT2G24460, AT5G56075, AT2G46600, AT1G13910, AT2G20720, AT1G08160, COX10, AT4G01935, AT2G39870, AT5G41740, AT1G52860, AT1G16489, PRR5, AT3G59210, PSRP6, RAC3, AT4G23960,
MRN1, AT4G23820, AT5G03820, RR21, E2F3, AT1G15600, WOX12, AT1G73325, AT2G14835, CYP96A9, SHOT1, AT5G24040, AT1G15850, AT1G34220, AT5G60460, AT5G54450, AT1G05660, AT1G80530, AT2G03250, EXPA2, CPL1, THI2.1, AT1G15740, AT5G07170, STIPL1,
OFP9, AT4G09300, AT3G28216, AGD6, AT2G42030, AT1G22960, AT1G11175, VIM1, AT1G66910, AT3G22421, UKL2, AT3G23750, AT2G37610, AT2G26380, AT3G43750, AT1G17160, AT5G12280, AT1G29980, FIO1, AT5G15870, WNK10, AT1G67570, AT2G11778, AT3G57020, AT3G13674,
AT4G39970, AT2G32360, AT1G09245, AT5G64600, AT2G17033, DIS1, AT1G31772, AT5G27340, AT3G25030, AT4G22635, AT5G42470, AT5G53100, RPA32B, AT3G62710, AT1G04380, EDA40, AT4G03811, AT2G45870, AT4G13245, WLIM2a, AT3G06840, AT5G04830, AT2G17210, AT2G43300, EXO70H6,
AL2, AT3G58270, NTL8, UCC1, MIR859, MORF4, HDG4, NADP-ME3, AT4G17100, AT2G44530, SBH2, DAN1, KT2/3, AT2G38500, AT1G48540, AT3G16310, AT1G12590, AT1G66810, ERF13, AT2G43850, AT5G10235, AT1G05575, IPT9, AT2G28620, AT5G54560,
UBC36, UGP3, AT5G10590, AT3G44700, AT5G15180, AT5G22070, WRKY47, AT3G02120, PUM17, AT3G01513, RAB7B, AT1G12310, EXPB2, AT1G54530, AT5G04690, AT3G09450, AT1G66860, AT5G16100, AT4G11175, PARP2, AT4G20250, AT4G22510, AT2G43090, AT2G19290, AT1G54215,
CNX3, AT5G16360, AT5G34780, EPS1, AT3G01230, AT2G35380, AT5G12060, EXPB3, AT1G61795, BT2, AT5G35995, AT4G16470, AT2G14760, AT4G12600, OPT1, TY1, APX5, CYCP4;1, AT1G22885, AT2G35130, ERF104, TIFY8, AT1G57610, WDR5b, AT1G64680,
AT3G12710, AT3G13420, SLD5, SIS, AT5G18245, AT4G29033, AT3G60200, AT3G45880, DUF2, AT2G39518, AT3G21490, FAF1, AT1G62333, AT4G23500, AT1G67390, AT5G22050, AT4G39840, AT5G66430, AT3G51720, AT5G64650, SULTR3;1, AT5G11620, AT2G20250, AT2G25270, CYP38,
TET14, AT5G19110, AT1G66553, 3BETAHSD/D2, AT4G13690, GUS2, AT2G43137, AT1G68526, CHX4, AT3G19184, AT1G23980, AT2G28600, AT5G48560, AT1G74630, AT1G61080, AT5G53270, AT2G14846, IPT7, HA9, AHL18, AT1G76994, HB28, AT2G17020, CRK31, hemb2,
AT2G23270, AT3G48410, DAR7, AT1G35890, OPT6, AT2G24960, MYB84, AT2G30930, APRR4, AT1G63340, AT4G33760, CYP71B8, AT3G23325, AT3G19540, AT5G47310, CDC27a, ATN, AT5G41730, LBD24, MED9, AT5G25820, AT5G26100, AT2G45060, AT3G10090, AT5G09310,
AT4G34560, AT5G61610, AT2G42900, AT5G17795, AT1G56690, SWEET11, AT5G35732, AT5G48360, GL2, TTG2, BAT1, AT4G11211, CNX1, AT4G18970, SLP2, AT5G19270, EXPA9, AT3G46810, FRS7, AT5G51570, ERF11, TL29, AT5G64780, AT3G32905, AT3G06778,
DRP5A, NMNAT, PPCK2, KING1, AT1G74780, FXG1, CIPK18, AT2G01010, AT2G17990, TRM34, TIP5;1, AT3G45443, AT4G28260, AT2G25780, AT5G64541, AGO1, sks8, CYC1BAT, EGY1, AT1G62690, AT5G44170, AT4G01650, AT5G51830, CYCB1;4, AT5G55131,
PSK2, CHX9, F3H, AT4G20350, AT1G49700, PRP40A, AT1G12665, AT5G17820, AT5G65400, TPR2, MYB70, SOM, AT5G54660, TH7, AT3G02960, UBC34, YUC6, AT2G25640, AT3G43970, AT2G38695, SK32, HAC2, AT5G22670, AGF1, PHYLLO,
PSBP-2, PRF5, IRT2, AT2G14710, CLV1, AT5G05600, AT3G44450, AT5G03944, AT2G12461, AGAL2, AT1G77960, AT2G38480, TET10, AT1G04425, AT5G66607, AT1G32920, AT2G02026, PRS3, ROPGEF6, AT5G03705, SCPL15, ATN1, AT2G36560, WRKY10, AT3G26950,
AT5G41330, AT4G31460, AT4G10603, AT3G01311, AT1G20170, RHA1, AT5G44150, AT5G46310, AT1G80400, AT5G12950, AT5G66770, BZS1, AT4G26310, scpl10, AT2G33390, LAP1, AT4G16200, AT1G15170, AT3G26750, AT5G34829, ARI16, SDN1, AT4G23760, PUX4, AT5G15610,
RLK, SERPIN1, OXA1L, AT3G02860, AT1G13350, EER5, AT3G42140, CYP703A2, AT1G62190, AT1G75670, AT1G36970, AT5G23027, AT1G04590, CRK3, AT2G15560, AT4G35510, AT4G37710, AT4G33560, BBX26, AT1G52870, AT5G54350, AT2G47640, GLR2.8, emb2458, AT5G11225,
AT5G64401, AT5G39230, AT3G45580, AT4G37445, PDV1, UBQ9, AGAL1, AT3G62180, AT4G38820, AT4G14805, CAM5, AT3G22560, AT3G45670, AT5G61835, PCB2, AT5G24050, ATCES1, RHD3, AT3G44785, scpl36, CPL5, AT1G80780, AT3G23450, AT4G19970, AT3G46610,
AT2G34950, AT5G58000, MYB33, AT3G62850, AT3G43550, AT2G18810, AT1G78470, TIFY10B, EMB1006, AT4G38980, AT1G26500, AT5G36000, AT2G37990, SNF7.1, NAC015, AT3G48540, AT1G73350, AT3G29431, TRX5, AT5G48420, AT2G15220, AT5G18550, LYM3, AT4G04980, ELP1,
ATSAC1B, ESP, AT1G71110, AT4G30450, AT4G05460, AT3G11890, AT1G55525, AT5G47700, COBL6, AT4G33770, ATS, AT5G65820, SRO2, AT3G19690, AT1G30170, FMO GS-OX3, AT5G49200, AT5G37130, AT3G60810, AT1G21928, AT5G14560, AT1G14260, CYP96A10, AT3G49630, AT5G46390,
PKS2, AT5G49860, AT4G22753, TT12, AT5G37840, MIR774a, ATCSLB05, TRM25, AT4G38490, AT1G48530, HEMG2, AT1G64628, XXT5, AT1G03070, TTN5, AT2G04800, GTE8, SHM1, KRP6, AT2G26355, MGT2, AT3G51350, AT2G36300, AT2G43210, TAP38,
AT3G02200, MIR390a, AT4G19420, AT4G36032, BTI2, AT5G54000, RSH3, AT2G04810, AT1G69350, FD3, AT4G11040, CBL3, AT1G67855, UNE5, AT2G24310, AT2G45600, U2.3, AT2G19680, LCBK1, AT3G07790, ORC5, MAP1B, AT5G03850, AT1G58248, RMA1,
AT1G16100, EXO70H3, AT2G35290, AT3G02190, PGM, AT5G62550, AT1G32730, AT5G25080, AT5G23950, AT1G29520, AT5G52180, VAR3, AT3G24850, DUT1, AT5G46500, AT1G15730, TTL, RNS1, TPX2, AT5G47440, PAG1, AT1G34750, CRK26, FRB1, MIR833a,
CNGC9, eIFiso4G1, AT2G21440, AT1G60360, DEG9, UGE5, ERL2, AT2G32430, AT3G05610, AT4G28020, HTA7, AT1G05150, AT1G11360, AT3G02010, AT2G37585, ALMT1, CLE5, AT5G41605, MIOX5, HVA22J, AT3G62190, AT1G22980, AT1G61590, AT1G28500, AT3G41979,
AT2G15630, UMAMIT21, WIP2, AT1G66080, PIPK10, AT1G34360, AT1G43770, AT2G33140, AT5G47300, AT2G40520, XIA, AT5G46380, AT3G32036, CCH, AT1G19190, AT1G77660, CNGC7, AT3G44790, WRKY25, AT3G14430, CRK7, MEF22, APT4, AT5G60310, WRKY36,
AT1G14960, AT4G05220, ACP2, ARF18, AT2G31670, SON1, AT1G23780, TBL6, AT5G50060, ROP1, AT3G48980, AT2G04675, AT5G19510, AT5G66790, AT4G17998, AT3G61826, AT3G15520, SLOMO, SBP3, AMY3, AT5G67170, AT5G08391, AT2G17845, AT1G30300, UBC17,
AT2G04680, AT4G01930, IKU2, AT1G70209, LRB1, HK5, GRIK1, AT2G41830, AT5G54210, TBP2, AT1G28375, AT3G57710, XCT, CRCK2, ROPGEF1, AT3G22600, AT1G80440, AT4G31265, BEN1, AT1G22890, AT1G77230, SNOR105, AT5G07980, EDS1, NIP1;2,
AT3G15860, SRD2, AT5G45973, AT1G30550, AT5G65180, AT1G17285, AT5G61040, AT2G26240, AT3G14431, ftsh7, AT5G41860, AT4G13790, AT3G45200, AT5G56745, AT1G10100, AT4G03480, SNRK2.5, AT3G52860, BEE3, AT2G36724, LAG13, AT5G07030, MIR399d, AT2G01023, DIR1,
AT1G49840, ANNAT1, AT2G40620, AT2G41770, AT3G06545, SCL1, AT3G18362, AT1G62120, AT1G75388, AT1G62050, ERD7, AT3G44170, scpl37, AT3G23320, AT2G18310, AT5G66260, AT4G11870, EXPA10, AT5G44490, AT4G23950, REP, SDG29, RPS15AD, AT5G04060, SHH1,
AT4G11670, AT5G15060, NFU5, AT2G37750, IGPD, AT2G29290, AT3G13560, AT4G11860, AT3G57850, ATSPO11-1, PCAP1, CINV1, AT5G03100, AT3G63400, MIR849, SBP1, AT1G30290, AT2G28490, AT5G66650, AT5G64540, AT1G53935, AFB2, AT1G66090, CUL4, AT5G54520,
AT1G09794, AT1G52910, AT2G03821, SKOR, AT4G02840, AT5G08250, AT1G68110, AT1G66820, AT2G37130, AT4G10010, CRK, AT4G21630, CAB1, AT1G68950, PRP4, AT5G37290, AT3G52800, DGL1, BIG, AT4G23390, AT4G11000, PG2, AT3G32896, ILL1, AT5G45760,
PIR121, AT1G67460, AT1G20180, BAM6, AT2G15555, APC1, AT3G23600, PAP28, AT1G70185, PAP23, PUB39, AL4, AT3G06335, HDA7, AT1G29200, AT5G64790, AT3G51440, USP, ORG4, BGAL11, AT4G13130, AT1G02760, AT1G76670, APD1, AT5G12440,
AT5G07322, NAS2, DL1E, AT3G30390, AT1G05450, AT2G34190, AT5G47510, AT2G43235, AT1G23240, AT1G67520, AT3G45040, SVL2, AT5G24610, AT3G02930, AT3G28220, AT2G39650, AT1G26490, AT1G15165, ATL43, AT3G45050, AT5G22600, AT1G72175, AT5G55690, KRP2, CCD7,
AT1G13970, AT5G46595, ECA1, AT4G37880, AT1G61200, AT3G10180, AT4G26675, AT5G56400, SDH2-2, GolS2, AT5G22608, AT2G44230, XTH12, AT3G56520, MYB6, DFD, AT5G50335, CNGC13, AT5G57750, AT3G51660, PAP8, GRF7, AT1G69800, AT4G10080, CYP94B1,
AT3G57890, ERD2, AT5G57040, AT1G68250, UGE3, AT5G54100, AGP23, AT1G60370, UPL4, NHL2, AT5G15880, AT1G77885, AT5G06790, AT4G23515, AT2G29340, AT2G34186, AT1G60750, AT1G26100, AT1G34350, AT1G66290, DMP7, CALS5, AT1G34418, WRKY2, EIF4A-III,
SNAP30, AT1G78110, CLPB3, AT3G27210, XT1, AT1G73050, PHT4;5, AT3G46360, AGD11, AT2G04070, DYT1, AT1G13780, AT1G21950, MSL9, AT5G08350, AT1G75880, CLE26, AT2G40660, AT4G00130, MIR823, AT5G12880, AT1G75370, AT5G41490, BBX27, AT3G62400,
JAZ6, AT5G62865, AT3G29185, AT5G55860, ATL5, VIM2, AT2G31820, CYP716A2, AT1G14270, AT3G48210, LCR50, AT4G23780, AT4G05230, AT1G15710, AT2G05920, AT1G49590, AT5G51840, AT5G11600, MIR858a, SPL12, AT5G11830, AT3G21770, GRF12, ABCG14, AT3G18360,
PIP1;5, AT2G42060, AT1G79510, AT5G56120, NPU, AT5G38490, CNGC18, AT5G26090, AT2G43720, AT5G66010, AT3G22620, AT1G03240, ABIL2, ENODL14, PSK1, NRPB7, MYB3R-3, AT5G67630, RR3, AT5G40790, AT5G56370, AT5G41612, XRCC4, AT5G48240, AT1G53400,
AHA10, AT5G59470, UMAMIT45, AT4G29950, CXE18, AT4G24780, AGL97, AT2G43250, MIPS1, AT1G11060, AT2G36680, RXW8, ADS1, ACR3, AT3G26085, AT1G75550, IDH2, AT4G14200, AT3G11100, AIP3, AT1G73602, AT1G20540, NAK, BGLU18, AT4G39520,
TCP11, CSY1, AT1G23710, AT3G61827, ECHIA, AT5G52430, PGL4, AT2G17540, AT5G19210, AT4G10955, AT5G42660, TET17, AT3G44718, AT1G70750, GLIP2, AT3G11960, AT5G03120, AT3G60805, AT5G43240, AT1G77280, AT5G04120, AT2G17860, AT4G21910, AT1G04680, AT1G04320,
AT1G51900, AT5G04045, AT4G32750, AT4G07390, AT1G16480, ORC4, CCoAOMT1, AT1G15860, RKD1, AT1G04850, AT1G21990, PFA-DSP1, AT3G10190, KCS18, THO5, KAT2, DWA3, AT1G73750, AT3G28660, HA3, AT3G45242, AT1G76010, AT4G15270, AT5G01940, MYB46,
AT3G11773, AT3G14960, AT1G51355, AT3G44870, AT4G16765, TPD1, DAYSLEEPER, AT1G05920, AT1G01270, AT2G02050, FAMT, HVA22G, AGL34, AT1G65080, AT1G16040, AT3G28200, AT5G17350, PIN3, NRPA2, AT2G44580, AT5G02590, AT4G26542, AT5G26640, BAG5, IREG3,
AT4G07868, AT5G19060, HTB11, AT1G04770, LAF3, CINV2, AT3G46020, AT2G07362, CSK, ARF11, KMS1, CPK31, TBL24, SRF3, AT3G09680, AT1G08790, CSDP1, AT1G16000, AT2G44410, CYP81K2, AT3G58250, MIR2111b, emb1579, AT2G03200, AT5G60945,
GLX2-1, SERAT1;1, AT4G32760, AT3G50505, AT1G62070, AT5G10340, AT2G10950, MIOX1, ABCC1, AT1G06980, AT5G03830, TYRDC, AT3G43490, PXY, AT4G12590, MMD1, UF3GT, AT1G55040, AT5G04386, AT5G60700, AT5G47290, AT5G35950, AT5G18230, PDF1.2, AT2G18840,
VGD1, NOXY2, WYR, ATMDAR2, SD1-29, AT4G36268, AT4G15120, AT5G60710, ABCG32, AT5G50910, ECT7, AT5G61865, MRH1, PIRL3, AT3G23270, RH36, AT3G53980, SDG4, AT5G35170, NDT2, CASP5, AT1G25375, GASA6, RLP3, AT1G07860,
AT2G27660, GXM3, A/N-InvD, AT3G16760, PIP1A, AT5G19240, AT3G46720, AT1G77250, AT2G35208, CRD1, AT5G51180, AT1G13530, AT5G15740, AT1G04171, AT5G41850, Phox2, AT5G55660, MIOX2, AT5G57200, PAP24, MIR171c, AT4G39380, IDD2, AT2G08986, AT5G59400,
GAUT14, ASY1, SCL8, NOI, LQY1, AT5G28320, ILR1, RIN4, AT1G56460, AT2G14520, AT5G54062, CDT1B, SNRK2.10, AT4G21700, ADG1, MORF9, AT3G50695, AT1G60545, EXPA12, AT3G11290, SCPL51, ATCS, MRE11, MIR167d, AT1G12450,
AT1G10610, MIR393b, CYP721A1, AT2G45780, AT4G33550, AT1G01830, BTI3, AT2G18876, AT5G41580, AT1G74990, AT5G18661, AT1G64590, AT5G40645, AT4G15242, SLK1, AT5G54569, AT5G01760, AT3G47110, AT5G52850, AT5G56410, AT5G22550, AT4G02010, AT5G52552, AT3G54000, GRXC1,
AT2G46375, AT1G77620, AT3G52440, AT1G27200, eIF4E3, AT1G60525, BASL, AT2G13840, PETE1, AT4G04630, FIP1, EMB3129, AT3G17230, AT3G28310, AT3G13190, AOP1, AT2G15260, G3Pp3, IAA6, AT1G28160, AT2G22795, TRX-M4, SAB, SAHH2, MLP43,
SHA, AT1G21930, HWI1, AT1G08120, AT4G20080, AT5G53260, CYN, EXT13, MYB20, AT2G21990, AT5G44470, SCAR4, AT2G22610, AT5G66820, SR45a, AT4G16195, AT1G10090, sks4, ROPGEF10, AT2G30430, AT1G21320, AT1G76770, AT1G29240, AT5G13100, AT5G53020,
AT5G46874, AT3G42725
